Organism: Homo sapiens
Source: Harmonizome dataset HPO Gene-Disease Associations
Set type: phenotype
Association: gene-phenotype associations by mapping disease genes to disease phenotypes
Measurement: association by data aggregation

Genes (18):
- MMUT (methylmalonyl-CoA mutase)
- GCSH (glycine cleavage system protein H)
- PCCA (propionyl-CoA carboxylase subunit alpha)
- MMAB (metabolism of cobalamin associated B)
- PSAT1 (phosphoserine aminotransferase 1)
- MMAA (metabolism of cobalamin associated A)
- ALDH4A1 (aldehyde dehydrogenase 4 family member A1)
- SLC6A19 (solute carrier family 6 member 19)
- MCCC2 (methylcrotonyl-CoA carboxylase subunit 2)
- PCCB (propionyl-CoA carboxylase subunit beta)
- SLC6A20 (solute carrier family 6 member 20)
- AMT (aminomethyltransferase)
- GLYCTK (glycerate kinase)
- PRODH (proline dehydrogenase 1)
- GLDC (glycine decarboxylase)
- ACADM (acyl-CoA dehydrogenase medium chain)
- IVD (isovaleryl-CoA dehydrogenase)
- SLC36A2 (solute carrier family 36 member 2)

Set: abnormality of glycine metabolism
An abnormality of a glycine metabolic process. (Human Phenotype Ontology, HP_0010895)
Link: http://compbio.charite.de/hpoweb/showterm?id=HP:0010895
